Megalencephaly-capillary malformation-polymicrogyria syndrome ORPHA:60040
Homo sapiens, Enrichr library Orphanet Augmented 2021

Set type: genes associated with a disease
Resource: http://www.orphadata.org/

Genes (101):
- CAPN7 (calpain 7)
- MAP3K2 (mitogen-activated protein kinase kinase kinase 2)
- RASA2 (RAS p21 protein activator 2)
- EPC2 (enhancer of polycomb 2)
- ACAP2 (ArfGAP with coiled-coil, ankyrin repeat and PH domains 2)
- BLTP3B (bridge-like lipid transfer protein family member 3B)
- FRYL (FRY like transcription coactivator)
- DNAJB14 (DnaJ heat shock protein family (Hsp40) member B14)
- TBL1XR1 (TBL1X/Y related 1)
- PJA2 (praja ring finger ubiquitin ligase 2)
- MORC3 (MORC family CW-type zinc finger 3)
- CNOT6L (CCR4-NOT transcription complex subunit 6 like)
- BNIP2 (BCL2 interacting protein 2)
- FNIP1 (folliculin interacting protein 1)
- SPOPL (speckle type BTB/POZ protein like)
- ATF2 (activating transcription factor 2)
- HCFC2 (host cell factor C2)
- TMF1 (TATA element modulatory factor 1)
- SETX (senataxin)
- SENP7 (SUMO specific peptidase 7)
- DENND4A (DENN domain containing 4A)
- PHF3 (PHD finger protein 3)
- RB1CC1 (RB1 inducible coiled-coil 1)
- FOXN2 (forkhead box N2)
- DNAJC13 (DnaJ heat shock protein family (Hsp40) member C13)
- KLHL28 (kelch like family member 28)
- TASOR (transcription activation suppressor)
- ZNF800 (zinc finger protein 800)
- USP25 (ubiquitin specific peptidase 25)
- PIK3CA (phosphatidylinositol-4,5-bisphosphate 3-kinase catalytic subunit alpha)
- TRIM23 (tripartite motif containing 23)
- STAG1 (STAG1 cohesin complex component)
- TNKS2 (tankyrase 2)
- BRD10 (bromodomain containing 10)
- PIK3C3 (phosphatidylinositol 3-kinase catalytic subunit type 3)
- DMXL1 (Dmx like 1)
- DICER1 (dicer 1, ribonuclease III)
- ZFX (zinc finger protein X-linked)
- SOS2 (SOS Ras/Rho guanine nucleotide exchange factor 2)
- PHF20L1 (PHD finger protein 20 like 1)
- CYLD (CYLD lysine 63 deubiquitinase)
- LNPEP (leucyl and cystinyl aminopeptidase)
- ROCK1 (Rho associated coiled-coil containing protein kinase 1)
- WASHC4 (WASH complex subunit 4)
- CDK17 (cyclin dependent kinase 17)
- UBR1 (ubiquitin protein ligase E3 component n-recognin 1)
- OSBPL8 (oxysterol binding protein like 8)
- FAM13B (family with sequence similarity 13 member B)
- USP34 (ubiquitin specific peptidase 34)
- ATM (ATM serine/threonine kinase)
- ATP11B (ATPase phospholipid transporting 11B (putative))
- CEP350 (centrosomal protein 350)
- HIPK3 (homeodomain interacting protein kinase 3)
- RAPGEF6 (Rap guanine nucleotide exchange factor 6)
- ZBTB41 (zinc finger and BTB domain containing 41)
- MED13 (mediator complex subunit 13)
- ZDHHC17 (zDHHC palmitoyltransferase 17)
- VCPIP1 (valosin containing protein interacting protein 1)
- SOS1 (SOS Ras/Rac guanine nucleotide exchange factor 1)
- POLK (DNA polymerase kappa)
- MED23 (mediator complex subunit 23)
- SNX13 (sorting nexin 13)
- SECISBP2L (SECIS binding protein 2 like)
- BLTP1 (bridge-like lipid transfer protein family member 1)
- FHIP2A (FHF complex subunit HOOK interacting protein 2A)
- SHOC2 (SHOC2 leucine rich repeat scaffold protein)
- CREB1 (cAMP responsive element binding protein 1)
- RASA1 (RAS p21 protein activator 1)
- DPP8 (dipeptidyl peptidase 8)
- SP3 (Sp3 transcription factor)
- SMCHD1 (structural maintenance of chromosomes flexible hinge domain containing 1)
- EPS15 (epidermal growth factor receptor pathway substrate 15)
- ZNF148 (zinc finger protein 148)
- LTN1 (listerin E3 ubiquitin protein ligase 1)
- CEP85L (centrosomal protein 85L)
- SWT1 (SWT1 RNA endoribonuclease homolog)
- FBXL3 (F-box and leucine rich repeat protein 3)
- VPS13C (vacuolar protein sorting 13 homolog C)
- PHC3 (polyhomeotic homolog 3)
- RICTOR (RPTOR independent companion of MTOR complex 2)
- CEP120 (centrosomal protein 120)
- JMJD1C (jumonji domain containing 1C)
- ZNF25 (zinc finger protein 25)
- ARID4A (AT-rich interaction domain 4A)
- ZNF292 (zinc finger protein 292)
- ERBIN (erbb2 interacting protein)
- ZNF654 (zinc finger protein 654)
- XRN1 (5'-3' exoribonuclease 1)
- UBR2 (ubiquitin protein ligase E3 component n-recognin 2)
- CREBRF (CREB3 regulatory factor)
- PIKFYVE (phosphoinositide kinase, FYVE-type zinc finger containing)
- CCSER2 (coiled-coil serine rich protein 2)
- BRAF (B-Raf proto-oncogene, serine/threonine kinase)
- MTMR6 (myotubularin related protein 6)
- AKAP11 (A-kinase anchoring protein 11)
- JAK2 (Janus kinase 2)
- SETD2 (SET domain containing 2, histone lysine methyltransferase)
- UBR3 (ubiquitin protein ligase E3 component n-recognin 3)
- ZBTB1 (zinc finger and BTB domain containing 1)
- BIRC6 (baculoviral IAP repeat containing 6)
- ZNF441 (zinc finger protein 441)
